Gene set: PMC10398793__F4
Species: Homo sapiens
Database: Harmonizome dataset PFOCR Pathway Figure Associations 2024
Description: In the IPA data software the disease and function analysis of the RNA sequencing data from Primbio (Pathway Figure Optical Character Recognition, )
Study: PMC10398793
Link: https://pfocr.wikipathways.org/figures/PMC10398793__F4.html
Set type: pathway
Association: protein-pathway associations extracted from figures in published literature
Measurement: association by literature curation

Genes (16):
- FOXO1 (forkhead box O1)
- HIF1A (hypoxia inducible factor 1 subunit alpha)
- CP (ceruloplasmin)
- DUSP6 (dual specificity phosphatase 6)
- CXCL8 (C-X-C motif chemokine ligand 8)
- ESRRA (estrogen related receptor alpha)
- MTOR (mechanistic target of rapamycin kinase)
- BECN1 (beclin 1)
- H1-2 (H1.2 linker histone, cluster member)
- MYC (MYC proto-oncogene, bHLH transcription factor)
- GSK3B (glycogen synthase kinase 3 beta)
- MAP1LC3A (microtubule associated protein 1 light chain 3 alpha)
- HSF1 (heat shock transcription factor 1)
- MAPK12 (mitogen-activated protein kinase 12)
- MAPK1 (mitogen-activated protein kinase 1)
- E2F1 (E2F transcription factor 1)
